# Mixed Sensory-Motor Polyneuropathy

Organism: Homo sapiens
Source: Harmonizome dataset DisGeNET Gene-Disease Associations
Set type: disease
Association: gene-disease associations curated from genetic association studies
Measurement: genetic association by data aggregation from genome-wide association and other genetic association studies

Genes (20):
- TUBB3 (tubulin beta 3 class III)
- TWNK (twinkle mtDNA helicase)
- CHMP1B (charged multivesicular body protein 1B)
- MPZ (myelin protein zero)
- TYMP (thymidine phosphorylase)
- SOD3 (superoxide dismutase 3)
- BAG3 (BAG cochaperone 3)
- TFG (trafficking from ER to golgi regulator)
- PDYN (prodynorphin)
- NGF (nerve growth factor)
- MPV17 (mitochondrial inner membrane protein MPV17)
- TTR (transthyretin)
- AVP (arginine vasopressin)
- PGK1 (phosphoglycerate kinase 1)
- SPAST (spastin)
- DNM2 (dynamin 2)
- PMP22 (peripheral myelin protein 22)
- SURF1 (SURF1 cytochrome c oxidase assembly factor)
- ALB (albumin)
- PLEK (pleckstrin)

Link: https://www.disgenet.org/browser/0/1/0/C0271682
